Set: Coronary atherosclerosis
Species: Homo sapiens
Database: Enrichr library PheWeb 2019
Set type: genes mapped to variants associated with a trait
Resource: http://pheweb.sph.umich.edu/

Genes (32):
AGBL1, CACNA2D3, CADM1, CCDC172, CD247, CDC14A, CHL1, CNTNAP5, CRYBA4, EFNB1, EPHA7, FAM181B, GPR139, HINFP, IPMK, IRX2, KCNJ16, MTUS2, NMNAT2, NOX3, NUF2, PABPC4L, PCDH10, PCDH15, PDGFRA,
PLXNC1, RHEX, RP11-180C1.1, SLC10A2, SLITRK3, SRSF6, TENM4
